Set: mir5787
Organism: Homo sapiens
Source: Harmonizome dataset GeneRIF Biological Term Annotations
Set type: biological term
Association: gene-biological term associations from literature-supported statements describing functions of genes
Measurement: association by literature curation
microRNA 5787. microRNAs (miRNAs) are short (20-24 nt) non-coding RNAs that are involved in post-transcriptional regulation of gene expression in multicellular organisms by affecting both the stability and translation of mRNAs. miRNAs are transcribed by RNA polymerase II as part of capped and polyadenylated primary transcripts (pri-miRNAs) that can be either protein-coding or non-coding. The primary transcript is cleaved by the Drosha ribonuclease III enzyme to produce an approximately 70-nt stem-loop precursor miRNA (pre-miRNA), which is further cleaved by the cytoplasmic Dicer ribonuclease to generate the mature miRNA and antisense miRNA star (miRNA*) products. The mature miRNA is incorporated into a RNA-induced silencing complex (RISC), which recognizes target mRNAs through imperfect base pairing with the miRNA and most commonly results in translational inhibition or destabilization of the target mRNA. The RefSeq represents the predicted microRNA stem-loop. [provided by RefSeq, Sep 2009] (NCBI Entrez Gene Database, 102464817)

Genes (2):
EIF5 MIR5787
